Diabetic Foot
Homo sapiens, Enrichr library DisGeNET

Set type: genes associated with a disease
Resource: https://www.disgenet.org

Genes (46):
TGFB2, LEP, CRP, UNC5D, SERPINH1, LOX, TGFB1, CCL2, SAG, VEGFA, EDN1, S100A8, TLR2, CXCL8, TGFB3, HSPA1B, CD33, DEFB4B, HSPB3, SLC9A6, ITGAM, MMP9, CAMP, WNK1, LPA,
HIF1A, MAPK14, TRDN, LOC107984148, NTS, TLR4, DEFB104A, DEFB104B, TIMP1, TLR9, HSPB2, ADAM17, EGF, TGFBR1, TGFBR2, HSPA4, TIMP3, HSPB1, OPRM1, DEFB4A, EEF1A2
